Organism: Homo sapiens
Source: Enrichr library ARCHS4 IDG Coexp
Set type: genes whose expression correlates most with the named gene across public RNA-seq samples
Resource: http://amp.pharm.mssm.edu/archs4

Genes (299):
PRR5L, TBC1D10C, PFN1P8, IL18RAP, MOB3C, MAP3K11, WAS, MANBA, SCAMP2, SAYSD1, NFYC, SLC8B1, ACTL10, CTBP2P6, TOR1B, PARP16, FRAT2, ATG2A, CH17-262O2.1, ZNF735, IRF2, BECN2, HPS6, PRAMEF15, PRAMEF5,
ZSCAN4, RP11-1J11.1, C1DP2, ERG, SELL, SNAI1P1, GSTA2, LEUTX, RXRB, RNF19B, DUXA, STXBP2, ALG10B, CASP4, TESMIN, TDP2, ZNF438, KHDC1P1, AKR1D1, ITGA4, RP11-554D14.4, TRIM53AP, C21orf91, ZNF280A, NFATC3,
BCL2L11, CLASRP, MBD3L3, CAPNS2, DPPA3, VTN, RAP1B, KLRF1, SAT1, ZBTB7B, MCM9, LUC7L3, MED26, RUNX3, TAS2R3, RP11-571M6.15, SIRPB2, DUXB, APBB1IP, C10orf88, WIPF1, RAD1P1, LEAP2, PLD2, ATG4D,
ZNF687, PRAMEF4, ABCC6P1, TMEM140, PIKFYVE, VPS39, NOL8P1, TRIM75, RP11-428P16.2, LIMS4, FMO1, PRAMEF26, RP5-905H7.10, PTPN6, APOA2, CTBP2P4, RBL1, FMNL1, LGALS9, DPPA3P2, MTCYBP14, ZNF107, GOLGA8Q, ICAM3, RP11-432M8.17,
DGLUCY, SOAT2, PLA2G12B, ERCC5, PRKD2, SAP25, TPRX2, RP11-252P18.1, ANGPT1, TCF3P1, ARHGAP45, PRAMEF19, KLF17, MTCO1P28, TTC7A, AC007389.1, FBXL12, PHKA2, BIK, CD53, SLC25A43, TATDN2P1, TMEM87B, TET2, ZNF572,
ENPP4, HMGCS2, CD164, LRIT2, MEIOSIN, CARMIL2, SCARF1, LAIR1, BACH1, PLEKHF2, YY1AP1, NHSL2, ZSCAN5B, RP1-6P5.2, PRAMEF22, LCP1, PIK3IP1, TYK2, PPP6R2, KLRC4-KLRK1, ACAA2, HNRNPCL3, EFCAB9, KLHL11, B3GALT4,
DOCK8, CNOT7, B3GNT8, MAGOH2P, SLC7A6, TYW2, CALCOCO1, RP11-229P13.27, TPRX1, GBP3, C5orf34, PTK2B, CTB-25J19.1, LOC440461, RP11-402P6.15, MAP3K8, CNST, LILRA2, ASTE1, PRAMEF20, HLA-E, STIM1, ZFP36L2, FOXR1, RP11-88I21.1,
CPTP, AP1G2, CDK6, IL6R, ELL, MBD3L2, S100A14, OSBPL8, IGHJ3P, UBE3A, ARHGAP27, SERTAD3, SETSIP, LYN, MYO5C, ATP1B3P1, PRMT2IP, PRAMEF18, RP11-255H23.5, NAA11, ZNRF2, GPBP1L1, AC092835.2, CH507-338C24.2, FBXW4P1,
PRAMEF9, KRT18P26, AFP, CD300A, RP11-1017G21.3, GNRH2, CIDEB, CMTR1, HAUS1P2, NCKAP1L, BKGD, USP41P, RP11-805F19.4, CYSLTR2, PARP8, MAT2A, THEMIS2, CH507-236L23.2, ZNF679, FGG, TMEM86B, PRAMEF12, PRAMEF25, CYTH4, SOWAHD,
C4orf51, TFEB, PTGDR, ZNF782, MS4A18, RPAP3, CALHM2, INPP5K, GLOD5, PIK3CD, FAM151A, NCF4, KHDC3L, AL133244.1, PPP1R3D, HLA-DRB6, DPEP2, GRB2, PRAMEF11, SULT1A2, TPD52L2, APOA1, SNTB1, RP11-274B21.3, TAS1R1,
TRIM32, RPS6KC1, TTC24, STING1, HTR2B, ASCL2, TRIM11, B4GALT6, RP11-535M15.2, SH3TC1, CTNS, ARGFX, MYB, CTDP1, PANX3, PRAMEF6, HNRNPCL2, DDX3X, UMODL1, TRAV41, S1PR4, AC006994.1, AMD1, PRDX2P1, NHEJ1,
RP11-586E1.1, EIF5P1, PHKA1P1, CCNE1, AC012358.4, SMLR1, AC006116.27, HAPLN3, AXIN1, LAT2, HNRNPCL4, SLC7A7, PRKCD, ZIM3, JMJD4, RIPK3, GJC3, CD244, SNRK, FUT7, IGSF23, IL18R1, SASH3, REEP6

Gene list: TESK2 IDG kinase ARCHS4 coexpression
